microRNA set: PITHD1
Species: Homo sapiens
Database: miEAA, miRTarBase mature

microRNAs (12):
hsa-miR-216a-3p, hsa-miR-128-3p, hsa-miR-3681-3p, hsa-miR-484, hsa-miR-888-5p, hsa-miR-590-5p, hsa-miR-27a-3p, hsa-miR-548e-5p, hsa-miR-4511, hsa-miR-27b-3p, hsa-miR-21-5p, hsa-let-7b-5p
